Organism: Homo sapiens
Source: Harmonizome dataset GO Cellular Component Annotations 2015 (part 3 of 3)
Set type: cellular component

Genes, continued:
NFKB1 CHST5 DAB2 AP1G1 PSIP1 TREX1 EEA1 MYSM1 NR0B1 FCGR1BP MYDGF KPNA5 HMGA2 TECR GPC6 MKS1 PICALM FITM2 TEP1 KRTAP10-2 DNAH9 MRPL24 OSBPL3 CDKN2B STAG2
SDHB NICN1 EMG1 SP2 MPDU1 CSTF2 UGT1A10 KRT82 ZC3H11A REP15 XPO7 H2BC9 CCDC77 CHUK OMD TSEN34 MFSD2A UPP2 HPN SLC25A17 CHD2 IL15RA GALNT14 TSPO PDCD4
CSNK2B IFFO1 DHDDS ALS2 DPH3 PROZ WNT5A CBX3 ALDOA RAC3 AP3S2 TMEM9 DENND5A RB1 NSD3 CASP7 OS9 TOPORS ABCC10 NUCB2 REV1 ECE1 TPX2 MBOAT4 COX4I1
CISD2 NCAPD2 PCYOX1 DSTN TUBGCP6 RNF180 HEXIM1 PTPN2 PAX6 ZFYVE1 TTLL6 SAP30BP USP21 STAG1 NAIF1 CEACAM16 LDHD SNRNP25 P2RX1 KATNIP LRRC8C PSMD11 CETN3 YIPF6 MOAP1
DHX33 HLA-DRB3 MFN2 VPS51 MCM10 PNMA3 PSME4 GMNN COL25A1 BIN3 DLG4 DNTTIP1 ALG1 KLC1 PIN4 HOXD3 ATF4 TRIM66 MEF2C CD163 RB1CC1 TAF6L CHTOP SUN2 WASL
TTBK2 DZIP1L RNF168 DLD RPL38 CEP70 U2AF2 TACC3 HSD17B6 TAF1A EXOSC3 GTF2A2 ABCB6 SNX21 TRIM23 ZNF335 CDK11A NCAM1 TRIM55 KASH5 BSG CCAR2 MYOF ABCA7 ATRX
CYP27A1 UGT2B7 POU2F3 NACC2 TEX261 VDAC1 HSPA5 ERP44 MUC1 CKAP2 FGA TUBB3 NTMT1 KDM4A TRIM54 B2M GOLGB1 PHF20 RPL29 MAML3 LONP2 UCP3 ZNF506 HIF1A ZBED8
CLVS2 THEMIS SEC23A PIGU HNRNPA3 PEX10 BAK1 RTN4 CEP72 SLC25A16 COL4A5 PEA15 C2CD3 FXN INTS6 RASGRP1 KCNQ1 CTSA PRELID2 NBEA ST6GALNAC5 ATP6V1F SMAD7 PLCB3 PRPF40B
PDP1 MIDN BID IPMK HERC2 PDHA1 AIP MIA2 RTRAF COG6 HIVEP2 PLSCR1 CSNK1A1 CENPA RNF185 RYBP KRT83 MYBPC1 NFRKB HR TRMT5 HIBADH KRT18 PKN2 OSBPL9
PTHLH H6PD ELOB LIG3 SPATC1 SDHAF1 MRPL53 FMO3 MAPK1 XBP1 RET HEY1 HNRNPL DHX36 PTGS1 ABITRAM HACD3 MDFIC KRTAP10-10 SLC39A13 CGN SIDT2 SNX15 ANPEP PRPF4
PPP1R13B EML1 EXOSC10 AHNAK2 AURKC ITSN2 SRCAP TMEM167B ACAD8 KREMEN2 KLC3 NABP2 TRIM28 VPS35 DNAJB4 ATP6V1B2 CADPS2 MYO7B MACROH2A1 HLA-DOA ELAVL1 JMY SCO1 RAB27B ACSS2
SLC25A31 TPM1 LONP1 PAK1IP1 PEX11G CIDEA TEKT2 CALU TRIM16 CD320 BRIX1 CEP128 DYNLT4 SPTSSA COPA KDM5B ZNF367 SMARCD3 LRRC49 TBP VPS25 WHAMM SMYD3 PHETA2 LSM2
FGF1 LAPTM5 RNF38 PIGM HNRNPA2B1 CDC14A TXNIP KPNA1 KIF9 TMBIM4 RPL15 MGA ZMPSTE24 RPTOR TFIP11 LRP8 RBM10 SLC16A13 ANXA1 ALDH4A1 CROCC EDN1 CMTM2 FAAP100 PCSK2
CACNG2 KRTAP20-1 TIPIN NEK7 CKAP4 ACOX2 GPS2 GATA6 FOXO4 MCM8 C10orf90 NARF SRA1 RPS29 DNAJC11 RIOX2 DBF4 TLR7 CYP3A7 ATG14 LMOD3 SLC25A18 EXOSC8 MID1 ATP5MGL
RAB7B GABRA2 SPACA3 SOX14 SHISA3 USP20 BIRC6 SMURF2 PPP2R2B SNTB2 DCAF1 SPEN POLR1A U2AF1L4 EIF2AK3 KIF3A ZNF346 UACA RAB7A RHEB TWNK ACTR10 VASN EHD1 ACKR2
KIF22 MUC21 MPC2 PSMA7 MAU2 MICALL2 TBXAS1 TXNDC12 RAE1 SNRPG TMEM138 LSM3 RPS4X MRPL27 MIPEP JADE1 SLC36A4 TICAM1 OCA2 PEX16 CDC26 GOPC IRAG1 DRC4 TPM4
RACGAP1 CGNL1 TMED9 TEKT4 ZBED6 POC1A GAPDH TYRP1 CYBA SPNS1 LSM4 ZNF224 CAP1 GM2A PSMD14 RPL39 TM9SF2 FAM222B ENAH TNMD TGFB1I1 GTPBP10 SLC35D2 SHMT2 RPL18
CDC23 ST3GAL5 RNF144B ATG16L1 SLC25A37 KRT32 KDM5A ACAD11 COPS3 CCND1 MRPS9 PIP4K2B FDX2 RGCC H2AC7 NFKBIL1 BOD1L1 CSPG5 DNAJC2 NF1 RNF152 UCP1 NVL CTSB DDX20
DYNAP CEP41 DHFR2 ATP8B3 CCT2 COX18 GALNT13 ALG12 GET3 CIMAP1D NDUFAB1 KRT12 NIPBL SLC25A4 SIGMAR1 ITPR3 XRCC6 NOTCH3 TTLL5 RRP8 PNMA1 ZFYVE19 KIF3B APC2 BRCC3
APOA2 KRTAP9-2 SLC25A25 PITPNB H2BC15 BRI3BP DISC1 RRAGD HORMAD1 COL6A2 EHD3 SCP2 SYT1 INSM1 MTRF1L PHC3 PCYT1B SUMO1 VAPB NDUFA13 TMEM59 JAGN1 OGT NELFB EARS2
CYP17A1 SSNA1 UQCR10 ARHGEF10 TRIM33 GFM2 HASPIN SUB1 ACSL1 CUL7 ARGLU1 GLI2 ATP6V1C1 SLTM WIPF1 SLC15A4 CYP2J2 AXIN1 NLRC4 DAAM1 NSD2 AGFG1 THUMPD3 MTMR3 UBOX5
LZTS2 DDX18 SCYL1 STUB1 PSMA1 TBC1D7 SERINC5 CHDH DTX3L HBP1 PF4 RPS16 COL27A1 COX6C P2RX6 WDR26 SPDL1 MXI1 METTL3 MRPS18B ZBTB11 AP1S3 CYP2B6 P2RX7 COG7
GAS2 MYO19 MICAL3 AP2B1 PSMC6 A1CF GALNT7 RCSD1 CAPN6 NUP160 DYNLT1 GFER ARF3 PNPLA6 SLC18A1 MTX2 MED20 KRT26 ZNF256 MPHOSPH9 HSPD1 RAB36 TM9SF1 SRP19 HNRNPF
GC MARCHF1 MOGAT3 BCO2 ABCA8 HAT1 MT-ND1 SYNPO BICDL1 TAF15 CDC42BPB HIP1R APEX1 PSD3 MRPS30 ERCC1 SRD5A2 VEZF1 SPAG6 KANSL1 ATG16L2 TTC28 SMCR8 MINDY2 MED7
TNKS2 MED12L MED9 KDM1A ZBTB32 ZSCAN10 CHSY1 RAF1 FTSJ3 PDK2 SLBP TUBB2B ARPC1A RPL4 POMP ERC1 SSR1 UBE2J1 GNB4 TAF11 MPHOSPH10 GSG1 PRKCI C19orf12 DECR2
ASPM EXOC3 ANAPC13 PCSK1N ABCF1 GBP1 CASC3 STX7 TUBB2A RACK1 BBS1 RPS23 SNX17 CHMP2A DBNL SNX18 STAG3 DLX5 NPAT GEMIN7 CAPN7 ING4 TIMMDC1 KPNA3 FANCE
SLC39A7 DDX1 EXOC7 FUT4 ZIC1 STT3B TCEAL1 SNRPD3 DNAJC8 SRP68 ILF2 PLCD4 PACSIN3 PNPLA3 ZYX SNAP25 SAR1B CRNKL1 UFL1 RPGR DDAH2 PRRX1 ERGIC2 WRAP73 ACOX3
HNRNPK PTPN20 COL23A1 AATF ST6GALNAC1 SRP54 SPATA19 KRT79 RPL11 PRM2 CD4 ENY2 KDM6A CLSTN2 KIF19 ZMYND10 NRROS RPH3AL CHCHD7 RNF187 SPACA9 ZDHHC16 MED11 PC PTK2
MAML1 ATL3 PHF21A KLC4 UNG SNRNP35 SF3A1 NDUFS7 STEAP3 SKIL DGKI PRODH AOPEP TXNDC11 LMF2 EXT1 NCAPH NFIB LMNB1 SUZ12 YIPF3 SOAT2 MRPS35 MAP7D1 RPL36A
A4GALT SOD1 SULF1 DPM2 LAP3 SPTSSB AGRP SIN3A TMED4 NOP16 FAM9A LYRM1 LRPPRC EEF1D JADE3 TAF5 MAPK10 CTNNBIP1 ZMIZ2 SOX5 HLA-DRA NBN VAMP1 H2BW1 NCAPG
MAD2L2 ARSB POLR1E ESS2 SP100 CAMK2B SRSF12 FKBP9 UPF3A ATP5IF1 GNB1 SLC25A2 ATP5MG MYO9B MED19 SQOR HS6ST2 MYO5A TAF7L GRIA2 MYO18B NDUFA2 PRPF38A CNTROB USF2
APTX CA4 SKIC8 HMGB1 SLC49A4 WHRN ZDHHC9 ATP6V1A ARRB1 MID1IP1 TIMM17A PLA2G6 CKMT2 ETV7 MRPL42 CERS3 NHERF1 NINL TUBD1 ADAMTSL4 ABCC6 MCEE ZNF639 RC3H2 BDH1
SDC1 TLR3 TUBB8 NLK XRCC3 REEP2 SNX1 OXCT1 FSCN1 PCNT EXTL3 FNBP4 SBF2 NMI PFDN2 TMEM192 EWSR1 MYL5 MICU1 CAMSAP2 MDM2 STK35 SRSF9 ADAM8 TBCE
SP110 PPM1G CERS2 CCT3 RUNX1 CLSTN3 LUC7L3 FBXO34 SIRT1 CENPF KRT23 SLC30A5 SCRIB SLC7A14 FANK1 ERGIC1 RANBP10 HNRNPD LOC81691 NUP214 PNPLA8 INTS10 SVOP MTARC2 FRG1
KNG1 NOL7 SLC28A3 STX1B BDP1 WDR3 RHBG DPF3 CD8B OGDHL VAPA MLLT10 AFF4 WDR43 FKTN EGFR CAPG TMEM126B ALDH6A1 GCKR CTH MID2 KIF21A TUBB1 RTN1
ERBIN NDST4 SPARC SUN1 PARP4 PNPO RANBP1 XPA SPEF2 RPA1 UGGT2 SYTL2 KIAA0319 A4GNT TSEN54 TMEM11 SUPT4H1 WDR12 MMP11 CHCHD4 KRT81 FCGR1A NAT8B CWC27 MCMBP
YPEL2 CEP76 IER3IP1 ZNF540 NARS2 SCD5 SLC25A46 SCRN1 DHX35 UTP14C SUPT7L POLG POGLUT3 PEX19 ZNF415 CARMIL1 TGFBI NDUFS6 STARD9 CCSAP CASK GPAA1 CCP110 IRF9 MYF5
RFC2 DUSP7 SLC1A4 DNAJB9 TBK1 FMR1NB RAB5A TNRC6A ACTR3C SENP5 CYP26C1 ASF1A SNRNP70 RXRA SRRM2 GBGT1 NFYA HDAC3 PLCG1 MAS1L ETHE1 MEF2D MLANA PRMT5 PRPF19
UQCC1 FAR1 RPS3A ZHX1 ABCG1 BAIAP2L2 CYP11B1 ELF2 EBP ZNF606 PLA2G4D RORC PEX26 LNPEP PNPLA7 HIPK2 PRKACA BTBD10 SPG7 PTBP2 ZBTB42 EIF5A STEAP2 ARL8A RASGRF2
GBF1 CCDC62 CPSF2 GRIA4 C19orf47 WDR47 MAP1LC3C CHMP4B CTDP1 MBD2 CIART CTNS AP3B1 PSMC4 MDH2 HDAC7 TRAM1 SF3B2 SYNE2 CPSF4 POLD4 RELB CHGA MRPL11 MEST
CYB5R3 RAB10 TBC1D5 REEP1 KDELR3 TMEM106B CRYAB KDM1B ALYREF B3GNT1 CEP95 EXOSC7 GLIS2 NEXMIF RAD50 GPI PML MPHOSPH6 RAB37 PMAIP1 NOC3L RASSF3 PDGFC PSMD12 FBXO25
ALX1 CLCN7 POLR2D CEP104 C9orf72 CDS2 DICER1 BIRC8 ATP9B SLC25A6 MYO1C MRPL48 EVX2 TRIP4 KIF12 HOXB13 VEGFD STAT1 SPIDR RRP1 EXOSC6 EPHA8 PRMT7 CLIP3 PSMD1
RDH5 TNNC1 TMPO PPIE YWHAQ ZDHHC7 SP3 SDAD1 KRT37 SKIC2 SYN2 PPP4C AMBRA1 COG5 BYSL ARID5A UQCRH ASXL1 SNX27 LTV1 MOGAT1 ACER3 KRTAP9-1 KATNAL2 PDIA5
CABS1 IFT74 MPV17 APRT IMPDH2 TMEM126A NGDN KDELR1 STX5 ATP13A2 NOTCH1 TFB1M HINT3 CLCN6 IDE MBD5 TLR4 PRKRA TERT WEE2 YY1 AP3B2 VPS16 UBA52 POLE
PALB2 AK3 SNX19 PIGC TULP3 NOMO2 CCDC92 SYCE1L DEGS2 TRIM24 LAT PRKAR2B SGIP1 REV3L HES1 MCM3 SRY DCTN6 IK CHPT1 GNPNAT1 YTHDC1 PKHD1 SGK1 ALAS1
PRDM8 MAP1LC3B2 COXFA4 ATP5MC3 LRRC59 COL12A1 CASP3 TSKS UCHL3 NAPRT GPC1 HMGN5 TTC19 COASY MYO1G ALG5 RDM1 ACADVL ICE2 ERBB4 TMEM79 IKBKG PIGL EBPL RAB11FIP2
PLBD2 DNM1 MGARP RPL35A EIF5A2 SLN OSBPL1A RAP1GAP TGS1 AKR1B1 BRPF1 NCBP1 TUBA1C HSP90AB1 ZNF318 RNASET2 FLOT1 NOP2 MSMO1 PSMA4 NTHL1 SLC8A3 LSM6 CITED2 DOC2A
UQCC3 SLC8B1 ZSCAN4 PGAP3 U2SURP MIF4GD MINDY3 CDT1 CC2D1A HLA-DRB1 SOX17 SOX2 DERL3 PPP4R2 CCDC14 RPL34 CD46 KRT73 MED28 NOCT TRIM41 MRC1 COX7A1 MUC5B ELK4
NBAS KRTAP12-2 ERCC5 PCGF1 FADS1 TRAM1L1 JUND HOXD11 GRK5 RCHY1 ATAD3A POLE3 HNRNPDL NAA38 HRG NDUFA5 ANKRD28 TRAF5 KRT15 CLTC TAF4B MT-ND2 MRPL19 RNF175 PYURF
MAP1LC3B COL20A1 CBFA2T3 PLA2G4A PRIMPOL SYT9 MRPL20 RUNX3 SEC23B ACTN3 GATAD1 CENPI RNF13 DNAJC10 PRPF6 MUC2 HMGN3 GPC4 BMP2K UGT1A6 HADH GPRC5B HYAL1 ZNF274 KRTAP1-1
SAP130 HSP90AA1 SORBS1 MAGI1 NEDD1 MYH6 CMPK1 ANAPC2 PSMB4 STIM2 SOX8 HSF4 CYP3A5 TENT2 COX7C UTP6 RAD18 MRPL44 TEN1 EMC8 USPL1 TEAD4 COX7B2 CYP1B1 MGAT4B
PSMD13 CHMP6 PTDSS2 ASPNAT DHRS2 YES1 PDGFRB ANXA2 STING1 RNF130 NRP1 RNF213 BAIAP2 RPS6KA6 ANKS1A ROCK1 RPL14 NUDCD2 NFU1 COL4A4 C2CD4B DYNC1I1 ECI2 LTC4S CENPB
MLLT1 BCL2L11 TMTC2 HDAC10 GRAMD2B GORASP1 PAK1 SPTBN1 POLR2A SNRPN RTTN CHP1 LAMTOR4 COL3A1 DNAJC1 CDC25C MRPS14 SETD1B CACTIN REEP6 AUNIP SELENOS SFI1 USP48 GCG
SMARCA1 TRIM8 SLC12A4 GATA4 MMP23B ADD3 HSD17B2 SUMO2 MPC1L RYR3 ATP5PD MGST3 EMC7 FNTA SPOUT1 SYAP1 PEAK1 PDCD7 ERCC6L2 FCF1 AFG3L2 PDE4D MDH1 RILPL1 CYLD
SRPRB IGBP1 SRSF7 SENP1 EXOSC5 KRT84 PRICKLE2 TUBB6 GALNT9 NLRP5 SIRAL1 SELENOK NDN CASP14 VKORC1 EPHA4 TUT4 KRTAP21-3 PTPRN2 TPR SLC35D1 PARG FBXO32 AGTRAP NEUROD1
RPL32 TMEM63A EID3 DNM1L SPC25 ADAMTS5 RAC1 APOA1 CTSK OFD1 AP5Z1 NR1H2 ALG2 COX7B SPCS3 ARL2BP MZB1 NHP2 PWP1 SNX5 NEK2 GPBP1 KMO KRT24 FMO5
CCDC91 GTF3C4 LPIN2 TNFAIP1 VPS37A PIGN RPGRIP1L TIMM21 ICE1 CDK5R1 MOB2 RGN COBL LUM PYM1 AGPAT3 ROGDI GPAM KANSL1L PRPF38B FERMT1 HAUS6 RCOR2 MEX3B ASH1L
FDFT1 DEPDC5 SPATA18 FMO1 NECAB1 DGCR8 KRTAP4-8 KRTAP12-3 PGAP2 PIMREG ATP2C2 BRD8 ZC3H14 RAB1A ABCB10 BCL10 SAGE1 DDX46 CLASP2 FOXM1 PNPLA2 SYNE4 SLC25A27 WDR46 ART1
TUBB CREB3L1 DQX1 GPR137B PSMD10 RAB35 ELOVL5 TACO1 RRAGA GBA1 RNF133 ACSM2A IDH2 MED30 SARS2 LMAN2 RPS12 E2F1 MED8 GOLGA8B TF UCHL5 GPC2 SACK1D H2AC6
NOL6 YARS2 SPICE1 H3-4 ILK NDUFA6 NAGPA SCARA3 DNAH8 WTAP LOC102724334 MAPT CNTRL ZRANB1 DHFR G6PC3 ARFGEF2 POM121 PLAGL1 KNL1 COL5A3 RPL26L1 LSM8 RNF216 SRI
PPID DYRK2 UROD LAMTOR1 CD1D SNCA NSG2 VDAC3 MARCHF9 HSPB8 GZF1 RPS20 PSD2 FKBP11 LIG1 LRP1 KATNBL1 GHITM SRSF3 NTRK1 P4HA2 SLC35B2 GRHL1 CLEC16A SMPD1
NUP205 CREB3L4 RPS7 AGXT ASS1 TCEA2 P2RX3 GLRX2 KRT33B MBTPS2 SUPT3H MMS19 ATP6V1H INTS2 UTP18 RBM39 VTA1 SPAG1 RAB17 LCTL KRTAP8-1 APEX2 TFE3 HMGXB4 KRT13
HIC1 KRTAP5-3 RHPN2 ELL CKS1B SEC61A1 FLII CDKL2 PSMD5 SLC4A1AP OMA1 CEMIP NEK11 COMMD1 RUNX1T1 PEX3 VAMP5 DNMT3A ATRAID SUOX PRDM9 SNAPC4 RPF2 PADI2 HLA-DRB4
PIP5K1A ACTN2 RAB32 PSMD2 AMFR TOMM40 UGT2B15 GOLGA8A RAB2A PCF11 TESC TFPT RXYLT1 JADE2 GNPTG COLGALT2 ARHGAP21 ALOX5AP SLC16A3 SELENOI TOP3A SERP1 PCK2 TMEM35A TYMS
TMEM14C CHD7 ATL1 ACADM SNAP23 P3H1 BACE1 INTS3 TACC2 UQCC2 AP2A2 AGK MAP3K11 LMAN2L PDHX ST3GAL3 KIAA0753 PSMD7 CLU PSD4 FKBP1B TSPO2 HMG20B HIRA COL5A1
H4C7 SNUPN TNK2 CXADR BFSP1 TNFAIP3 INTS9 NR2C2 MUC20 DCAF7 BCAP31 PIGZ INO80 EML3 KRTAP7-1 NAGLU AMOTL1 SNX8 PRC1 SDR9C7 FIG4 STK38 AGMO CDC6 APLF
F8 ALKBH1 MYH10 PSEN2 SLC35A3 COL9A1 MOGS AHCTF1 DCXR DCPS EML4 B4GALT4 MAX COL1A1 ITPR2 WNT3 SPCS2 PHYH KRTAP10-3 B4GALT2 NRAS SLC9A9 SMARCAD1 PTMA TEX101
TUBG1 TAF1C ATP11B ATAD3B TMEM167A COX5B CIMAP3 EPAS1 POU2F1 ACACA PID1 PRMT1 RAB1B PCCA ZBTB26 AFF2 CD2BP2 SLC44A1 STXBP4 XRN2 PRKCA GTF2E1 UBE2B GANAB H1-10
VAMP2 INO80C COX20 OPA1 ACAP1 FABP1 DIPK1A IRF2 QARS ANKRD13C SNX33 CEP120 RPS10 UBN1 EMC6 BACH1 RCOR1 SLC36A3 RPL36 RRP1B SMARCD2 CCNL2 RFXANK PLG RBBP5
NKX2-1 ECI1 AFDN KIF20A KIF5A MECP2 POLR3F ELAPOR1 HLA-DQB2 IFT172 ARSD ANAPC5 HNRNPM EEF1A1 ZNF175 CRCP FSD1 UBQLN4 ERCC6L SVIP DIS3L2 MALL WDR75 ATP5F1B LDB1
SETD2 HLTF VTI1B SUN5 UST SLC27A5 COL22A1 NUSAP1 NSF DCLRE1A MMAA HNRNPH3 PPP2R3C ZWILCH STAT6 PPP1R8 KRR1 SEMA4C MICU2 TNIK MANEAL FANCL NKX6-1 MSX1 DAP3
F13A1 TLR8 SETDB1 ORMDL3 IDH3A BCCIP ACSM1 ZNF106 HDAC2 JPH3 WNT5B SHH FOXH1 P3H2 DUSP4 TPTE2 MARCHF4 TMEM94 PPP3CA SPNS2 TRAP1 KRTAP29-1 TAF2 TIMM23 POU1F1
RPL10 GAD2 RBMX HAND2 SMARCE1 EVI5 SSRP1 KYNU ITGA2B INTS1 PRELID3A TSPYL1 COL16A1 RUVBL2 DRAM1 MYH2 RFC1 IP6K1 ATP10B HIVEP1 PRKAA1 RORA KRT36 CBLB KRT40
HIF1AN MARCKS ESR2 CYB5R5 DENND4C ARL4A DCTN2 DENND1A MAGOHB POGLUT1 ACSL3 IRGM ZFHX3 SACM1L UGT1A8 NES SDC3 MTA1 DAGLB SLC25A47 STMN1 ADAM12 STAT4 TIMM10B CASP8AP2
CNOT12 MED10 LARGE2 CCNO SSR2 ACSM4 BBS5 ABT1 KLHL42 IFT57 ZMYM2 MYBPC2 SPRED1 SLC6A4 TRIM21 SHROOM1 RPS6KA3 GSDMC CORO1B HOXC10 RAB11FIP4 TOP1 FAM111A HEPACAM2 POLA1
GCH1 RINT1 KANSL3 HSD17B4 HCFC2 CPOX KMT2C KRT3 FAM110A HACE1 ACADSB ZNF22 IKBKE ESYT3 ELOVL2 JUP NPC1 ZCCHC12 GOLPH3 ZNF394 AGXT2 RPRD1A SAMD8 TTLL9 SARAF
SPTAN1 PRELID3B SGPL1 SCAMP3 TARDBP SV2C FLOT2 LTF SCAPER ALG11 RGS12 ZMAT5 RANGAP1 CCNB2 CEP83 ARSI RSPH4A ZNF74 HACD2 SLC32A1 EXOSC2 TUBG2 TNP1 GOLGA3 CHRAC1
LARP4B VPS11 DYNLRB2 DGKQ ERO1A DHX15 ABLIM1 ZNF207 DPM1 INSR NSRP1 RADIL CD207 ALKBH2 FKRP IBA57 SPO11 HGSNAT ELF4 BNIP3L RESP18 KRT35 EP300 CABYR BARHL2
RECQL PLCE1 CIRBP RABL6 MEN1 TBCD KRT72 SMTN SF3A2 EHF C1orf52 NRBF2 ANKFY1 NDUFV1 CYP2W1 NUP58 PTGES CD79B ACSM5 TIMM8B MACO1 LARP7 BLOC1S2 CES2 CENPT
AGPS PLIN3 PPIF MRPS21 PXMP4 AP3M2 ST8SIA6 ANAPC15 KRT39 DXO ACTN4 CUL1 FXYD3 CTSL CCDC106 POR TENT4A CPT1A SFN MPV17L ARID3A EXOG COL4A6 VEGFB CCNC
MBD4 NCF4 ARFGAP2 KIF4B NOSTRIN KMT5B GALNTL6 CHST8 LGR6 TINF2 DYNC2LI1 CDC73 FNDC5 IFI27 UXS1 TJP3 PTPRJ PUM3 DCLRE1B ZFYVE16 ACSL4 IPO4 ACTB CTBP1 FDXR
SSR4 RNF43 KRTAP4-12 ZIC3 CLCN3 ZNF768 ALAS2 EMSY ZNF45 CEP350 ARFGAP1 CBR4 RAB30 RPL41 PCGF6 CLK3 NUFIP1 TRIM45 PRKAA2 CD300LG GSR POLE4 HELQ HNF1B SOCS7
MRPL46 ARPC2 KRTAP5-5 DYNC1I2 TBL3 ZNRF2 SLC36A2 BRMS1 BCL11A SARNP FEZ1 PJA2 COL4A3 HAGH ESRRA MAD2L1 NFIC DENND4B SYNGR3 LOXL2 B3GALT4 CDC25B MATR3 COL10A1 MIOS
UBE2I SERPINE1 TADA3 IPO8 POP4 MCFD2 TUBA4A TNNT3 NUP98 KRTAP5-2 RALA TNRC18 RCC2 USP1 PDHB MRPS7 GRB14 B3GALNT1 RAD51C HCCS XRCC1 APH1A ABCD2 COQ8B AKAP1
HMGCLL1 SMURF1 FKBP8 TMED6 CHAF1B MED1 TRIB3 PAGR1 RETSAT TAF1L NDUFAF6 AMACR POP5 CLCN5 CHSY3 SV2A DHX32 AASS SNRNP200 ZNF687 TOLLIP SLC35G1 ITPR1 SMARCB1 R3HCC1L
GTF3C1 SFR1 TLR9 TXNDC5 HOXC11 MAP10 MRRF NSD1 MYL12A ERI1 ARPC5 FANCA UBQLN1 SLC25A44 QRICH1 WDR6 FMR1 MECOM SYT10 TCN2 KIF2C COG3 MTF1 TH HS2ST1
MCCC1 SRD5A1 VWF PACS2 POLG2 POLR2H FOXJ2 SLC17A3 DNAH11 MRPL58 KRIT1 PPM1L SH3GLB1 KRTAP5-8 MRGBP TERF2IP PITPNM1 PMPCB UNC50 RBPMS KDM5C TRNP1 DUSP3 INTS11 DAG1
RHBDD2 CDK5RAP3 CACNG4 B3GALNT2 OIP5 CCDC110 KRTAP9-7 SELENOM POLQ CAMK2A HOMER2 TMOD4 MAN1C1 ARFGEF1 MGAT2 GHRHR ROCK2 PSMB7 ELOVL4 VCX3B FOXA1 CLCN4 ZBTB20 ERI2 HDAC9
NONO XPO6 TNNI3 YBX1 CBY1 FOXRED2 CYP39A1 TYR H2AC12 B4GALNT1 MYO1A SDHAF4 SLC15A3 TAF12 CUTC TMED1 YAP1 CEP152 IDH3B TADA2A ATP9A TMBIM6 TARS2 PAFAH1B2 MPP4
RBM48 PLD4 KLC2 PHF2 MANEA CREBBP KRT2 CAMK2G GOLGA5 NDUFC2 PAK2 CRYL1 KRTAP24-1 ESF1 BOD1L2 GOSR1 RPP40 NDST1 RSL24D1 TESPA1 HS3ST4 CBX6 PSENEN RPS3 YIPF7
ATG9B HM13 PLEKHH2 EDA NME4 CEBPE SYBU CAV2 PSMD4 FLYWCH1 POLE2 RPL8 KIF23 ABCD4 ST3GAL6 SH3GL3 YME1L1 HIC2 PLD2 SDHC PCYOX1L LSS ESRRG BIN2 TIMM9
H2AZ1 SNX16 SOX18 TPP1 DDN POFUT3 B4GALT5 FGF13 PSMA6 SIRT5 ATP6AP1 ALKBH5 SSR3 ERG28 DES ZC3H8 CLIC5 ID2 SEC13 RGPD8 TJAP1 POU5F1 STAMBP C9orf78 ORC2
ZDHHC3 HSP90B1 B3GNT7 CFAP263 MRPS10 BIK PER2 LCLAT1 TBCC BTD RNF6 NXNL1 TMED3 SEC24C ANKRD23 ACIN1 GOLIM4 ACAA1 ODAD1 RNF208 HARS2 P2RX5 COL11A2 DIPK2A STIL
AGBL4 IPO5 PDHA2 DNAJB1 TNR MAP2 STAB2 SLC25A40 RAD17 RUSC1 TTN PSME3 GGA2 DBH CYP1A1 AIF1 EED SLF2 CLSTN1 MRPL38 BACC1 SPATA7 ANAPC7 PROC SUPV3L1
EZH1 PDSS1 CCDC181 RPA3 HOXB7 SYNGR1 ZMYM4 EPHX1 RTCB MRPL14 TUT1 CCNB3 CSDE1 NR2C2AP RABEPK AP4B1 RRM2 TGFB2 HDAC11 KAT2A MED6 BNIP1 UTP3 DGAT2L6 CASP8
QPCTL RAB9B SUCLG2 TECPR1 PTDSS1 MRPL41 STK4 THBS1 THAP11 RAD23A ZNF260 MED17 MINPP1 MSTO1 ZDHHC17 KIF4A MCM4 UQCRFS1 COQ2 ORC3 DHRS3 HNRNPH1 DDI2 PPP4R3A MCM7
USP39 MRPS2 RBM34 NUDT16 AMN MYO16 CYP11A1 SLC24A5 CCDC174 SP4 LATS2 SNX13 SP140 CRMP1 OGN GLYAT PPP1R12A CDKN2A SUGP2 FHOD1 SELP TMEM132A

Gene set: intracellular organelle part
A constituent part of an intracellular organelle, an organized structure of distinctive morphology and function, occurring within the cell. Includes constituent parts of the nucleus, mitochondria, plastids, vacuoles, vesicles, ribosomes and the cytoskeleton but excludes the plasma membrane. (Gene Ontology, GO_0044446)
Link: http://amigo.geneontology.org/amigo/term/GO:0044446
